Transcription factor: BCL6 (BCL6 transcription repressor) (part 1 of 4)
Species: Homo sapiens
Database: TFLink, small- and large-scale evidence

Targets (13931):
A1BG, A1CF, A2M, A3GALT2, AAAS, AACS, AADACL3, AADAT, AAGAB, AAK1, AAMDC, AAMP, AANAT, AAR2, AARS1, AARS2, AARSD1, AASDH, AASDHPPT, AASS, AATF, ABAT, ABCA1, ABCA10, ABCA12,
ABCA2, ABCA3, ABCA4, ABCA5, ABCA6, ABCA7, ABCA8, ABCB1, ABCB10, ABCB6, ABCB7, ABCB8, ABCB9, ABCC1, ABCC10, ABCC11, ABCC12, ABCC2, ABCC3, ABCC4, ABCC5, ABCC8, ABCD1, ABCD2, ABCD3,
ABCD4, ABCE1, ABCF1, ABCF2, ABCF3, ABCG1, ABCG4, ABHD1, ABHD10, ABHD11, ABHD12, ABHD13, ABHD14A, ABHD14A-ACY1, ABHD14B, ABHD15, ABHD16A, ABHD16B, ABHD17A, ABHD17B, ABHD17C, ABHD18, ABHD2, ABHD3, ABHD4,
ABHD5, ABHD6, ABHD8, ABI1, ABI2, ABI3, ABI3BP, ABITRAM, ABL1, ABL2, ABLIM1, ABLIM2, ABLIM3, ABR, ABRACL, ABRAXAS1, ABRAXAS2, ABT1, ABTB1, ABTB2, ABTB3, ACAA1, ACAA2, ACACA, ACACB,
ACAD10, ACAD11, ACAD8, ACAD9, ACADM, ACADS, ACADSB, ACADVL, ACAP1, ACAP2, ACAP3, ACAT1, ACAT2, ACBD3, ACBD4, ACBD5, ACBD6, ACBD7, ACCS, ACD, ACE, ACE2, ACER2, ACER3, ACHE,
ACIN1, ACKR2, ACKR3, ACLY, ACO1, ACO2, ACOT1, ACOT11, ACOT13, ACOT2, ACOT4, ACOT6, ACOT7, ACOT8, ACOT9, ACOX1, ACOX2, ACOX3, ACOXL, ACP1, ACP2, ACP3, ACP5, ACP6, ACRBP,
ACSBG2, ACSF2, ACSF3, ACSL1, ACSL3, ACSL4, ACSL5, ACSL6, ACSM1, ACSM2A, ACSM2B, ACSM3, ACSS1, ACSS2, ACSS3, ACTA2, ACTB, ACTC1, ACTG1, ACTL10, ACTL6A, ACTL6B, ACTMAP, ACTN1, ACTN3,
ACTN4, ACTR10, ACTR1A, ACTR1B, ACTR2, ACTR3, ACTR3B, ACTR3C, ACTR5, ACTR6, ACTR8, ACTRT3, ACVR1, ACVR1B, ACVR1C, ACVR2A, ACVR2B, ACY1, ACY3, ACYP1, ACYP2, ADA, ADA2, ADAM10, ADAM11,
ADAM15, ADAM17, ADAM19, ADAM22, ADAM28, ADAM29, ADAM8, ADAM9, ADAMTS10, ADAMTS17, ADAMTS19, ADAMTS3, ADAMTS6, ADAMTS7, ADAMTSL2, ADAMTSL3, ADAMTSL4, ADAMTSL5, ADAP1, ADAP2, ADAR, ADARB1, ADAT1, ADAT2, ADAT3,
ADCK1, ADCK2, ADCK5, ADCY1, ADCY10, ADCY3, ADCY4, ADCY7, ADCY9, ADD1, ADD2, ADD3, ADGB, ADGRA2, ADGRA3, ADGRB1, ADGRB2, ADGRB3, ADGRE3, ADGRE5, ADGRF2P, ADGRF3, ADGRG1, ADGRG3, ADGRG5,
ADGRG6, ADGRG7, ADGRL1, ADGRL2, ADGRL3, ADGRV1, ADH5, ADH6, ADHFE1, ADI1, ADIG, ADIPOQ, ADIPOR1, ADIPOR2, ADIRF, ADISSP, ADK, ADM, ADM2, ADNP, ADNP2, ADO, ADORA2A, ADORA3, ADPGK,
ADPRHL1, ADPRM, ADPRS, ADRA1A, ADRA1D, ADRA2B, ADRA2C, ADRB2, ADRB3, ADRM1, ADSL, ADSS1, ADSS2, ADTRP, AEBP1, AEBP2, AEN, AFAP1, AFAP1L1, AFDN, AFF1, AFF2, AFF3, AFF4, AFG1L,
AFG2A, AFG2B, AFG3L2, AFMID, AFP, AFTPH, AGA, AGAP1, AGAP2, AGAP3, AGBL2, AGBL3, AGBL5, AGFG1, AGFG2, AGGF1, AGK, AGL, AGMAT, AGO1, AGO2, AGO3, AGO4, AGPAT1, AGPAT2,
AGPAT3, AGPAT4, AGPAT5, AGPS, AGR2, AGRN, AGRP, AGT, AGTPBP1, AGTRAP, AGXT, AHCTF1, AHCY, AHCYL1, AHCYL2, AHDC1, AHI1, AHNAK, AHR, AHRR, AHSA1, AHSA2P, AHSG, AICDA, AIDA,
AIF1, AIF1L, AIFM1, AIFM2, AIG1, AIM2, AIMP1, AIMP2, AIP, AIPL1, AIRIM, AJAP1, AJM1, AJUBA, AK1, AK2, AK3, AK4, AK5, AK6, AK7, AK9, AKAIN1, AKAP1, AKAP10,
AKAP11, AKAP12, AKAP13, AKAP17A, AKAP19, AKAP3, AKAP5, AKAP7, AKAP8, AKAP8L, AKAP9, AKIP1, AKIRIN1, AKIRIN2, AKNA, AKNAD1, AKR1A1, AKR1B1, AKR1C1, AKR1C3, AKR1D1, AKR7A2, AKT1, AKT1S1, AKT2,
AKT3, AKTIP, ALAD, ALAS1, ALB, ALCAM, ALDH16A1, ALDH18A1, ALDH1A2, ALDH1B1, ALDH1L1, ALDH1L2, ALDH2, ALDH3A1, ALDH3A2, ALDH3B1, ALDH3B2, ALDH4A1, ALDH5A1, ALDH6A1, ALDH7A1, ALDOA, ALDOC, ALG1, ALG10,
ALG10B, ALG11, ALG12, ALG13, ALG14, ALG1L1P, ALG1L2, ALG2, ALG3, ALG5, ALG6, ALG8, ALG9, ALKAL1, ALKAL2, ALKBH1, ALKBH2, ALKBH3, ALKBH4, ALKBH5, ALKBH6, ALKBH7, ALKBH8, ALLC, ALMS1,
ALOX12B, ALOX15, ALOX5, ALOX5AP, ALOXE3, ALPK1, ALPK2, ALPL, ALS2, ALS2CL, ALX4, ALYREF, AMACR, AMBP, AMBRA1, AMD1, AMDHD1, AMDHD2, AMER1, AMER2, AMER3, AMFR, AMH, AMIGO2, AMIGO3,
AMMECR1, AMMECR1L, AMN, AMN1, AMOT, AMOTL1, AMOTL2, AMPD2, AMPD3, AMPH, AMZ2, ANAPC1, ANAPC10, ANAPC11, ANAPC13, ANAPC15, ANAPC16, ANAPC2, ANAPC4, ANAPC5, ANAPC7, ANG, ANGEL1, ANGEL2, ANGPT2,
ANGPTL1, ANGPTL6, ANGPTL8, ANHX, ANK1, ANK2, ANK3, ANKAR, ANKDD1B, ANKEF1, ANKFN1, ANKFY1, ANKH, ANKHD1, ANKHD1-EIF4EBP3, ANKIB1, ANKLE1, ANKLE2, ANKMY1, ANKMY2, ANKRA2, ANKRD1, ANKRD10, ANKRD11, ANKRD12,
ANKRD13A, ANKRD13B, ANKRD13C, ANKRD13C-DT, ANKRD13D, ANKRD16, ANKRD17, ANKRD18A, ANKRD18B, ANKRD2, ANKRD20A3P, ANKRD20A4P, ANKRD23, ANKRD24, ANKRD26, ANKRD27, ANKRD28, ANKRD29, ANKRD31, ANKRD33, ANKRD33B, ANKRD34A, ANKRD34B, ANKRD35, ANKRD36,
ANKRD36B, ANKRD36C, ANKRD37, ANKRD39, ANKRD40, ANKRD42, ANKRD44, ANKRD45, ANKRD46, ANKRD49, ANKRD50, ANKRD52, ANKRD53, ANKRD54, ANKRD55, ANKRD6, ANKRD60, ANKRD62, ANKRD63, ANKRD65, ANKRD7, ANKRD9, ANKS1A, ANKS1B, ANKS3,
ANKS4B, ANKS6, ANKUB1, ANKZF1, ANLN, ANO1, ANO10, ANO3, ANO6, ANO7, ANO8, ANO9, ANP32A, ANP32B, ANP32E, ANTKMT, ANTXR2, ANTXRL, ANXA11, ANXA2, ANXA2R, ANXA3, ANXA4, ANXA5, ANXA6,
ANXA7, AOC2, AOPEP, AOX1, AP1AR, AP1B1, AP1G1, AP1G2, AP1M1, AP1S1, AP1S2, AP1S3, AP2A1, AP2A2, AP2B1, AP2M1, AP2S1, AP3B1, AP3B2, AP3D1, AP3M1, AP3M2, AP3S1, AP3S2, AP4B1,
AP4E1, AP4M1, AP5B1, AP5M1, AP5S1, AP5Z1, APAF1, APBA1, APBA3, APBB1, APBB1IP, APBB2, APBB3, APC, APC2, APEH, APEX1, APEX2, APH1A, APH1B, API5, APIP, APLF, APLN, APLP2,
APMAP, APOA1, APOA2, APOA5, APOB, APOBEC3C, APOBEC3D, APOBEC4, APOBR, APOC2, APOC3, APOC4, APOE, APOF, APOH, APOL1, APOL2, APOL3, APOL4, APOL6, APOLD1, APOM, APOO, APOOL, APP,
APPBP2, APPL1, APPL2, APRT, APTX, AQP1, AQP10, AQP11, AQP3, AQP6, AQP7, AQR, ARAF, ARAP1, ARAP2, ARAP3, ARB2A, ARC, ARCN1, AREG, AREL1, ARF1, ARF3, ARF4, ARF5,
ARF6, ARFGAP1, ARFGAP2, ARFGAP3, ARFGEF1, ARFGEF2, ARFGEF3, ARFIP1, ARFIP2, ARFRP1, ARG2, ARGLU1, ARHGAP1, ARHGAP10, ARHGAP11A, ARHGAP11B, ARHGAP12, ARHGAP15, ARHGAP17, ARHGAP18, ARHGAP19, ARHGAP20, ARHGAP21, ARHGAP22, ARHGAP23,
ARHGAP24, ARHGAP25, ARHGAP26, ARHGAP27, ARHGAP28, ARHGAP30, ARHGAP31, ARHGAP32, ARHGAP33, ARHGAP39, ARHGAP4, ARHGAP40, ARHGAP42, ARHGAP44, ARHGAP45, ARHGAP5, ARHGAP9, ARHGDIA, ARHGDIB, ARHGEF1, ARHGEF10L, ARHGEF11, ARHGEF12, ARHGEF16, ARHGEF17,
ARHGEF18, ARHGEF19, ARHGEF2, ARHGEF25, ARHGEF28, ARHGEF3, ARHGEF37, ARHGEF38, ARHGEF39, ARHGEF40, ARHGEF6, ARHGEF7, ARID1A, ARID1B, ARID2, ARID3A, ARID3B, ARID3C, ARID4A, ARID4B, ARID5A, ARID5B, ARIH1, ARIH2, ARIH2OS,
ARK2N, ARL1, ARL10, ARL11, ARL13B, ARL14EP, ARL14EPL, ARL15, ARL16, ARL17A, ARL2, ARL2-SNX15, ARL2BP, ARL3, ARL4A, ARL4C, ARL4D, ARL5A, ARL5B, ARL5C, ARL6, ARL6IP1, ARL6IP4, ARL6IP5, ARL6IP6,
ARL8A, ARL8B, ARLN, ARMC1, ARMC10, ARMC12, ARMC2, ARMC3, ARMC5, ARMC6, ARMC7, ARMC8, ARMC9, ARMCX5, ARMCX6, ARMH1, ARMH2, ARMH3, ARMH4, ARNT, ARNT2, ARPC1A, ARPC1B, ARPC2, ARPC3,
ARPC4, ARPC4-TTLL3, ARPC5, ARPC5L, ARPIN, ARPIN-AP3S2, ARPP19, ARPP21, ARRB1, ARRB2, ARRDC1, ARRDC2, ARRDC3, ARRDC4, ARRDC5, ARSA, ARSB, ARSF, ARSG, ARSK, ART4, ARTN, ARV1, ARVCF, ARX,
ASAH1, ASAH2B, ASAP1, ASAP2, ASAP3, ASB1, ASB10, ASB13, ASB16, ASB2, ASB3, ASB5, ASB6, ASB7, ASB8, ASCC1, ASCC2, ASCC3, ASCL2, ASDURF, ASF1A, ASF1B, ASGR1, ASH1L, ASH2L,
ASIC1, ASIP, ASL, ASMTL, ASNS, ASNSD1, ASPH, ASPHD1, ASPHD2, ASPM, ASPNAT, ASPSCR1, ASS1, ASTE1, ASTL, ASTN2, ASXL1, ASXL2, ASXL3, ATAD1, ATAD2, ATAD2B, ATAD3A, ATAD3B, ATAD3C,
ATAD5, ATAT1, ATCAY, ATE1, ATF1, ATF2, ATF3, ATF4, ATF5, ATF6, ATF6B, ATF7, ATF7-NPFF, ATF7IP, ATF7IP2, ATG10, ATG101, ATG12, ATG13, ATG14, ATG16L1, ATG16L2, ATG2A, ATG2B, ATG3,
ATG4A, ATG4B, ATG4C, ATG4D, ATG5, ATG7, ATG9A, ATG9B, ATIC, ATL1, ATL2, ATL3, ATM, ATMIN, ATN1, ATOH8, ATOSA, ATOSB, ATOX1, ATP10B, ATP10D, ATP11A, ATP11B, ATP11C, ATP12A,
ATP13A1, ATP13A2, ATP13A3, ATP13A4, ATP1A1, ATP1A3, ATP1B1, ATP1B2, ATP1B3, ATP23, ATP2A1, ATP2A2, ATP2A3, ATP2B1, ATP2B4, ATP2C1, ATP2C2, ATP5F1A, ATP5F1B, ATP5F1C, ATP5F1D, ATP5F1E, ATP5IF1, ATP5MC1, ATP5MC2,
ATP5MC3, ATP5ME, ATP5MF, ATP5MF-PTCD1, ATP5MG, ATP5MJ, ATP5MK, ATP5PB, ATP5PD, ATP5PF, ATP5PO, ATP6AP1, ATP6AP1L, ATP6AP2, ATP6V0A1, ATP6V0A2, ATP6V0B, ATP6V0C, ATP6V0D1, ATP6V0E1, ATP6V0E2, ATP6V1A, ATP6V1B2, ATP6V1C1, ATP6V1C2,
ATP6V1D, ATP6V1E1, ATP6V1E2, ATP6V1F, ATP6V1G1, ATP6V1G2, ATP6V1G2-DDX39B, ATP6V1H, ATP7A, ATP7B, ATP8A1, ATP8B2, ATP8B3, ATP8B4, ATP9B, ATPAF1, ATPAF2, ATPSCKMT, ATR, ATRAID, ATRIP, ATRN, ATRNL1, ATRX, ATXN1,
ATXN10, ATXN1L, ATXN2, ATXN2L, ATXN3, ATXN7, ATXN7L1, ATXN7L2, ATXN7L3, ATXN7L3B, AUH, AUNIP, AUP1, AURKA, AURKAIP1, AURKB, AUTS2, AVEN, AVIL, AVL9, AVPI1, AVPR1B, AVPR2, AXDND1, AXIN1,
AXIN2, AZGP1, AZI2, AZIN1, AZIN2, B2M, B3GALNT2, B3GALT4, B3GALT6, B3GAT1, B3GAT3, B3GLCT, B3GNT2, B3GNT3, B3GNT4, B3GNT5, B3GNT7, B4GALNT1, B4GALNT2, B4GALNT3, B4GALT1, B4GALT2, B4GALT3, B4GALT4, B4GALT5,
B4GALT6, B4GALT7, B4GAT1, B9D1, B9D2, BAALC, BABAM1, BABAM2, BACE1, BACE2, BACH1, BACH2, BAD, BAG1, BAG2, BAG3, BAG4, BAG5, BAG6, BAHCC1, BAHD1, BAIAP2, BAIAP2L1, BAIAP2L2, BAIAP3,
BAK1, BAMBI, BANF1, BANK1, BANP, BAP1, BAP18, BARD1, BARHL1, BARHL2, BASP1, BATF, BATF2, BATF3, BAX, BAZ1A, BAZ1B, BAZ2A, BAZ2B, BBC3, BBIP1, BBLN, BBOF1, BBOX1, BBS1,
BBS10, BBS12, BBS2, BBS4, BBS7, BBS9, BBX, BCAM, BCAP29, BCAP31, BCAR1, BCAR3, BCAS2, BCAS3, BCAS4, BCAT1, BCAT2, BCCIP, BCDIN3D, BCKDHA, BCKDHB, BCKDK, BCL10, BCL11A, BCL11B,
BCL2, BCL2A1, BCL2L1, BCL2L11, BCL2L12, BCL2L13, BCL2L2, BCL3, BCL6, BCL6B, BCL7A, BCL7B, BCL7C, BCL9, BCL9L, BCLAF1, BCO2, BCOR, BCORL1, BCR, BCS1L, BDH1, BDH2, BDKRB2, BDNF,
BDP1, BEAN1, BECN1, BEGAIN, BEND2, BEND3, BEND4, BEND5, BEND6, BEST1, BEST2, BET1, BET1L, BEX4, BFAR, BFSP1, BFSP2, BHLHA15, BHLHA9, BHLHE40, BHLHE41, BHMT, BICD1, BICD2, BICDL1,
BICRA, BICRAL, BID, BIK, BIN1, BIN2, BIN3, BIRC2, BIRC3, BIRC5, BIRC6, BIVM, BIVM-ERCC5, BKGD, BLCAP, BLK, BLM, BLMH, BLNK, BLOC1S1, BLOC1S2, BLOC1S3, BLOC1S4, BLOC1S5, BLOC1S5-TXNDC5,
BLOC1S6, BLTP1, BLTP2, BLTP3A, BLTP3B, BLVRA, BLVRB, BLZF1, BMAL1, BMAL2, BMERB1, BMF, BMI1, BMP1, BMP2K, BMP3, BMP4, BMP6, BMP7, BMP8A, BMP8B, BMPR1A, BMPR2, BMS1, BNIP1,
BNIP2, BNIP3, BNIP3L, BOC, BOD1, BOD1L1, BOK, BOLA1, BOLA3, BOLL, BOP1, BORA, BORCS5, BORCS6, BORCS7, BORCS7-ASMT, BORCS8, BPGM, BPHL, BPIFA3, BPIFB1, BPIFB2, BPIFB4, BPNT1, BPNT2,
BPTF, BRAF, BRAP, BRAT1, BRCA1, BRCA2, BRCC3, BRD1, BRD10, BRD2, BRD3, BRD3OS, BRD4, BRD7, BRD8, BRD9, BRDT, BRF1, BRF2, BRI3, BRI3BP, BRICD5, BRINP3, BRIP1, BRIX1,
BRK1, BRME1, BRMS1, BRMS1L, BROX, BRPF1, BRPF3, BRSK1, BRSK2, BRWD1, BRWD3, BSCL2, BSDC1, BSG, BSN, BSND, BSPRY, BST1, BST2, BTAF1, BTBD1, BTBD10, BTBD18, BTBD19, BTBD2,
BTBD3, BTBD6, BTBD7, BTBD8, BTBD9, BTC, BTD, BTF3, BTF3L4, BTG1, BTG2, BTG3, BTG4, BTK, BTLA, BTN2A1, BTNL8, BTNL9, BTRC, BUB1, BUB1B, BUB3, BUD13, BUD23, BUD31,
BYSL, BZW1, BZW2, C10orf105, C10orf143, C10orf71, C10orf90, C11orf24, C11orf52, C11orf65, C11orf68, C11orf71, C11orf91, C11orf96, C11orf97, C11orf98, C12orf42, C12orf43, C12orf57, C12orf60, C12orf76, C14orf119, C14orf132, C14orf93, C15orf40,
C15orf61, C15orf62, C16orf46, C16orf54, C16orf86, C16orf95, C17orf100, C17orf107, C17orf113, C17orf58, C17orf67, C17orf75, C18orf21, C18orf32, C18orf54, C19orf12, C19orf25, C19orf38, C19orf44, C19orf47, C19orf48P, C19orf53, C19orf67, C19orf73, C19orf81,
C1D, C1GALT1, C1GALT1C1, C1orf115, C1orf122, C1orf159, C1orf174, C1orf21, C1orf210, C1orf226, C1orf232, C1orf35, C1orf50, C1orf52, C1orf53, C1orf56, C1orf74, C1QA, C1QBP, C1QL1, C1QL4, C1QTNF1, C1QTNF6, C1R, C1RL,
C1S, C2, C20orf203, C20orf96, C21orf58, C21orf91, C22orf23, C22orf39, C22orf46P, C2CD2, C2CD2L, C2CD3, C2CD4A, C2CD4C, C2CD4D, C2CD5, C2orf15, C2orf42, C2orf68, C2orf69, C2orf72, C2orf76, C2orf81, C2orf92, C3,
C3AR1, C3orf18, C3orf38, C3orf49, C3orf52, C3orf70, C3orf80, C3orf86P, C4BPB, C4orf33, C4orf36, C4orf46, C5, C5AR1, C5orf15, C5orf22, C5orf24, C5orf34, C5orf47, C5orf63, C6, C6orf120, C6orf136, C6orf47, C6orf52,
C6orf62, C6orf89, C7, C7orf25, C7orf57, C8A, C8B, C8G, C8orf33, C8orf44, C8orf76, C8orf82, C8orf88, C9, C9orf40, C9orf43, C9orf72, C9orf78, C9orf85, CA11, CA13, CA2, CA5A, CA8, CA9,
CAAP1, CAB39, CAB39L, CABIN1, CABLES1, CABLES2, CABP1, CABP4, CACHD1, CACNA1D, CACNA1G, CACNA1H, CACNA1S, CACNA2D3, CACNA2D4, CACNB1, CACNB3, CACNB4, CACNG2, CACNG7, CACTIN, CACUL1, CACYBP, CAD, CADM2,
CADM4, CADPS, CADPS2, CAGE1, CALB1, CALB2, CALCB, CALCOCO1, CALCOCO2, CALCR, CALD1, CALHM1, CALHM2, CALHM6, CALM1, CALM2, CALM3, CALR, CALR3, CALU, CALY, CAMK1, CAMK1D, CAMK2B, CAMK2D,
CAMK2G, CAMK2N1, CAMK2N2, CAMK4, CAMKK1, CAMKK2, CAMKMT, CAMLG, CAMP, CAMSAP1, CAMSAP2, CAMSAP3, CAMTA1, CAMTA2, CAND1, CAND2, CANT1, CANX, CAP1, CAPG, CAPN1, CAPN10, CAPN12, CAPN14, CAPN15,
CAPN2, CAPN5, CAPN7, CAPN8, CAPNS1, CAPRIN1, CAPRIN2, CAPS2, CAPZA1, CAPZA2, CAPZB, CARD10, CARD11, CARD14, CARD16, CARD19, CARD8, CARD9, CARF, CARHSP1, CARINH, CARM1, CARMIL1, CARMIL2, CARMIL3,
CARNMT1, CARS1, CARS2, CASC3, CASD1, CASK, CASKIN2, CASP1, CASP10, CASP2, CASP3, CASP4, CASP5, CASP6, CASP7, CASP8, CASP9, CASS4, CAST, CASTOR1, CASTOR2, CASTOR3P, CASZ1, CAT, CATIP,
CATSPERB, CATSPERD, CATSPERE, CATSPERG, CATSPERZ, CAV1, CBARP, CBFA2T2, CBFA2T3, CBFB, CBL, CBLB, CBLL1, CBLN1, CBLN2, CBLN3, CBR1, CBR3, CBR4, CBS, CBX1, CBX2, CBX3, CBX4, CBX5,
CBX6, CBX7, CBX8, CBY1, CC2D1A, CC2D1B, CC2D2B, CCAR1, CCAR2, CCBE1, CCDC102A, CCDC102B, CCDC106, CCDC107, CCDC110, CCDC112, CCDC117, CCDC12, CCDC120, CCDC121, CCDC122, CCDC124, CCDC125, CCDC126, CCDC127,
CCDC13, CCDC134, CCDC136, CCDC137, CCDC138, CCDC14, CCDC141, CCDC142, CCDC144A, CCDC144NL, CCDC146, CCDC148, CCDC149, CCDC15, CCDC150, CCDC152, CCDC154, CCDC157, CCDC159, CCDC163, CCDC167, CCDC170, CCDC171, CCDC174, CCDC175,
CCDC177, CCDC18, CCDC181, CCDC183, CCDC184, CCDC186, CCDC191, CCDC192, CCDC194, CCDC196, CCDC22, CCDC24, CCDC25, CCDC27, CCDC28A, CCDC28A-AS1, CCDC28B, CCDC3, CCDC30, CCDC32, CCDC33, CCDC34, CCDC38, CCDC39, CCDC40,
CCDC42, CCDC43, CCDC47, CCDC51, CCDC57, CCDC59, CCDC6, CCDC61, CCDC62, CCDC66, CCDC68, CCDC69, CCDC7, CCDC71, CCDC71L, CCDC77, CCDC78, CCDC82, CCDC83, CCDC85A, CCDC85B, CCDC85C, CCDC86, CCDC87, CCDC88A,
CCDC88B, CCDC88C, CCDC9, CCDC90B, CCDC91, CCDC92, CCDC93, CCDC97, CCDC9B, CCHCR1, CCL15, CCL15-CCL14, CCL16, CCL17, CCL20, CCL22, CCL23, CCL27, CCL3, CCL3L1, CCL4, CCL4L1, CCL5, CCM2, CCM2L,
CCN1, CCN2, CCN5, CCN6, CCNA2, CCNB1, CCNB1IP1, CCNB2, CCNB3, CCNC, CCND1, CCND2, CCND3, CCNDBP1, CCNE1, CCNE2, CCNF, CCNG1, CCNG2, CCNH, CCNI, CCNI2, CCNJ, CCNJL, CCNK,
CCNL1, CCNL2, CCNO, CCNT1, CCNT2, CCNY, CCNYL1, CCP110, CCPG1, CCR1, CCR5, CCR6, CCR7, CCS, CCSAP, CCSER1, CCSER2, CCT2, CCT3, CCT4, CCT5, CCT6A, CCT6B, CCT7, CCT8,
CCZ1, CCZ1B, CD101, CD109, CD14, CD151, CD164, CD180, CD19, CD1D, CD200R1L, CD22, CD24, CD247, CD248, CD27, CD274, CD276, CD28, CD2AP, CD2BP2, CD300H, CD300LD, CD300LG, CD302,
CD320, CD34, CD37, CD38, CD3D, CD3E, CD3G, CD4, CD40, CD40LG, CD44, CD46, CD47, CD48, CD5, CD52, CD53, CD55, CD58, CD59, CD6, CD63, CD68, CD69, CD70,
CD72, CD74, CD79A, CD79B, CD80, CD81, CD82, CD83, CD84, CD86, CD8A, CD9, CD96, CD99, CD99L2, CDADC1, CDAN1, CDC123, CDC14A, CDC14B, CDC16, CDC20, CDC20B, CDC23, CDC25A,
CDC25B, CDC25C, CDC26, CDC27, CDC34, CDC37, CDC37L1, CDC40, CDC42, CDC42BPA, CDC42BPB, CDC42BPG, CDC42EP2, CDC42EP3, CDC42EP4, CDC42SE1, CDC42SE2, CDC45, CDC50A, CDC5L, CDC6, CDC7, CDC73, CDCA2, CDCA3,
CDCA4, CDCA5, CDCA7, CDCA7L, CDCA8, CDH1, CDH12, CDH13, CDH15, CDH18, CDH2, CDH22, CDH23, CDH24, CDHR2, CDHR3, CDIN1, CDIP1, CDIPT, CDK1, CDK10, CDK11A, CDK11B, CDK12, CDK13,
CDK14, CDK16, CDK17, CDK18, CDK19, CDK2, CDK20, CDK2AP1, CDK2AP2, CDK3, CDK4, CDK5, CDK5R1, CDK5R2, CDK5RAP1, CDK5RAP2, CDK5RAP3, CDK6, CDK7, CDK8, CDK9, CDKAL1, CDKL1, CDKL2, CDKL3,
CDKL4, CDKL5, CDKN1A, CDKN1B, CDKN2A, CDKN2AIP, CDKN2B, CDKN2C, CDKN2D, CDKN3, CDNF, CDON, CDPF1, CDR2, CDR2L, CDS1, CDS2, CDT1, CDV3, CDYL, CDYL2, CEACAM1, CEACAM19, CEACAM21, CEACAM5,
CEACAM7, CEACAM8, CEBPA, CEBPB, CEBPD, CEBPE, CEBPG, CEBPZ, CEBPZOS, CELF1, CELF2, CELF3, CELF5, CELF6, CELSR1, CELSR2, CELSR3, CEMIP, CEMIP2, CEMP1, CENATAC, CEND1, CENPA, CENPB, CENPBD1P,
CENPC, CENPE, CENPF, CENPH, CENPI, CENPK, CENPL, CENPM, CENPN, CENPO, CENPP, CENPQ, CENPS, CENPS-CORT, CENPT, CENPU, CENPV, CENPW, CEP104, CEP112, CEP120, CEP126, CEP128, CEP131, CEP135,
CEP152, CEP162, CEP164, CEP170, CEP170B, CEP19, CEP192, CEP20, CEP250, CEP290, CEP295, CEP350, CEP41, CEP43, CEP44, CEP55, CEP57, CEP57L1, CEP63, CEP68, CEP70, CEP72, CEP76, CEP78, CEP83,
CEP85, CEP85L, CEP89, CEP95, CEP97, CEPT1, CERCAM, CERK, CERKL, CERS1, CERS2, CERS4, CERS6, CERT1, CES1, CES2, CES3, CES4A, CETN2, CETN3, CFAP119, CFAP126, CFAP144, CFAP161, CFAP184,
CFAP20, CFAP206, CFAP20DC, CFAP210, CFAP221, CFAP251, CFAP263, CFAP276, CFAP298, CFAP298-TCP10L, CFAP299, CFAP36, CFAP410, CFAP418, CFAP43, CFAP45, CFAP46, CFAP52, CFAP53, CFAP54, CFAP57, CFAP58, CFAP61, CFAP65, CFAP68,
CFAP69, CFAP70, CFAP73, CFAP74, CFAP77, CFAP90, CFAP91, CFAP92, CFAP95, CFAP96, CFAP97, CFAP97D1, CFAP97D2, CFAP99, CFB, CFDP1, CFI, CFL1, CFL2, CFLAR, CGAS, CGGBP1, CGN, CGNL1, CGREF1,
CGRRF1, CH25H, CHAC1, CHAC2, CHAF1A, CHAF1B, CHAMP1, CHCHD1, CHCHD10, CHCHD2, CHCHD3, CHCHD4, CHCHD5, CHCHD6, CHCHD7, CHCT1, CHD1, CHD1L, CHD2, CHD3, CHD4, CHD6, CHD7, CHD8, CHD9,
CHDH, CHEK1, CHEK2, CHERP, CHFR, CHGB, CHI3L2, CHIC1, CHIC2, CHID1, CHIT1, CHKA, CHKB, CHKB-CPT1B, CHL1, CHLSN, CHML, CHMP1A, CHMP1B, CHMP2A, CHMP2B, CHMP3, CHMP4A, CHMP4B, CHMP4C,
CHMP5, CHMP6, CHMP7, CHN1, CHN2, CHORDC1, CHP1, CHPF, CHPF2, CHPT1, CHRAC1, CHRD, CHRM1, CHRM3, CHRM4, CHRNA1, CHRNA5, CHRNA6, CHRNB1, CHRND, CHRNE, CHST10, CHST11, CHST12, CHST13,
CHST14, CHST15, CHST2, CHST7, CHST8, CHST9, CHSY1, CHTF18, CHTF8, CHTOP, CHURC1, CHURC1-FNTB, CIAO1, CIAO2A, CIAO2B, CIAO3, CIAPIN1, CIART, CIB1, CIB2, CIB4, CIBAR2, CIC, CIDEB, CIDEC,
CIITA, CILK1, CILP, CILP2, CIMAP1B, CIMAP1D, CIMAP3, CIMIP2C, CIMIP5, CIMIP6, CINP, CIP2A, CIPC, CIRBP, CIRSR, CISD1, CISD2, CISD3, CISH, CIT, CITED1, CITED2, CITED4, CIZ1, CKAP2,
CKAP2L, CKAP4, CKAP5, CKB, CKLF, CKLF-CMTM1, CKS1B, CKS2, CLASP1, CLASP2, CLASRP, CLBA1, CLCC1, CLCF1, CLCN2, CLCN3, CLCN4, CLCN5, CLCN6, CLCN7, CLCNKA, CLCNKB, CLDN1, CLDN12, CLDN14,
CLDN16, CLDN18, CLDN23, CLDN3, CLDN4, CLDN5, CLDN6, CLDN7, CLDND1, CLDND2, CLEC11A, CLEC16A, CLEC17A, CLEC1A, CLEC2D, CLEC3A, CLEC4A, CLEC4D, CLEC5A, CLEC7A, CLECL1, CLHC1, CLIC1, CLIC3, CLIC4,
CLINT1, CLIP1, CLIP2, CLIP4, CLK1, CLK2, CLK3, CLK4, CLMB, CLMN, CLN3, CLN5, CLN6, CLN8, CLNS1A, CLOCK, CLP1, CLPB, CLPP, CLPS, CLPSL2, CLPTM1, CLPTM1L, CLPX, CLSPN,
CLSTN1, CLSTN2, CLSTN3, CLTA, CLTB, CLTC, CLTCL1, CLUH, CLUL1, CLVS1, CLYBL, CMAS, CMBL, CMC1, CMC2, CMC4, CMIP, CMPK1, CMPK2, CMSS1, CMTM3, CMTM4, CMTM7, CMTM8, CMTR1,
CMTR2, CNBD2, CNBP, CNDP2, CNEP1R1, CNGA1, CNGA4, CNIH1, CNIH2, CNIH3, CNIH4, CNKSR1, CNKSR3, CNN2, CNN3, CNNM2, CNNM3, CNNM4, CNOT1, CNOT10, CNOT11, CNOT12, CNOT2, CNOT3, CNOT4,
CNOT6, CNOT6L, CNOT7, CNOT8, CNOT9, CNP, CNPPD1, CNPY1, CNPY2, CNPY3, CNPY4, CNR1, CNR2, CNST, CNTD1, CNTFR, CNTLN, CNTN2, CNTN5, CNTNAP1, CNTNAP2, CNTNAP5, CNTRL, CNTROB, COA1,
COA3, COA4, COA5, COA6, COA7, COA8, COASY, COBL, COBLL1, COCH, COG1, COG2, COG3, COG4, COG5, COG7, COG8, COIL, COL16A1, COL18A1, COL19A1, COL1A1, COL1A2, COL20A1, COL27A1,
COL28A1, COL2A1, COL4A2, COL4A3, COL4A4, COL5A1, COL6A1, COL8A2, COL9A1, COL9A2, COL9A3, COLEC11, COLGALT1, COLGALT2, COMMD1, COMMD10, COMMD2, COMMD3, COMMD3-BMI1, COMMD4, COMMD5, COMMD6, COMMD7, COMMD8, COMMD9,
COMTD1, COP1, COPA, COPB1, COPB2, COPE, COPG1, COPG2, COPRS, COPS2, COPS3, COPS4, COPS5, COPS6, COPS7A, COPS7B, COPS8, COPS9, COPZ1, COQ10A, COQ10B, COQ2, COQ3, COQ4, COQ5,
COQ6, COQ7, COQ8A, COQ8B, COQ9, CORO1A, CORO1B, CORO1C, CORO2A, CORO2B, CORO6, CORO7, CORO7-PAM16, COTL1, COX10, COX11, COX14, COX15, COX16, COX17, COX18, COX19, COX20, COX4I1, COX5A,
COX5B, COX6A1, COX6B1, COX6C, COX7A2, COX7A2L, COX7B, COX7C, COX8A, COXFA4, COXFA4L2, COXFA4L3, CP, CPA3, CPAMD8, CPAP, CPB1, CPB2, CPD, CPE, CPEB1, CPEB2, CPEB3, CPEB4, CPED1,
CPLANE1, CPLANE2, CPLX1, CPLX2, CPM, CPNE1, CPNE2, CPNE3, CPNE4, CPNE5, CPNE7, CPNE8, CPNE9, CPOX, CPPED1, CPQ, CPS1, CPSF1, CPSF2, CPSF3, CPSF4, CPSF6, CPSF7, CPT1A, CPT1B,
CPT1C, CPT2, CPTP, CPVL, CR1, CR2, CRABP1, CRABP2, CRACD, CRACDL, CRACR2A, CRACR2B, CRADD, CRAMP1, CRAT, CRB2, CRB3, CRBN, CRCP, CREB1, CREB3, CREB3L1, CREB3L2, CREB3L4, CREB5,
CREBBP, CREBL2, CREBRF, CREBZF, CREG1, CREG2, CRELD1, CRELD2, CREM, CRIM1, CRIP1, CRIP3, CRIPAK, CRIPT, CRIPTO, CRISPLD2, CRK, CRKL, CRLF1, CRLF3, CRLS1, CRNKL1, CROCC, CROT, CRTAM,
CRTAP, CRTC1, CRTC2, CRTC3, CRX, CRY1, CRY2, CRYBA2, CRYBB1, CRYBG1, CRYBG2, CRYBG3, CRYGC, CRYGS, CRYL1, CRYM, CRYZ, CRYZL1, CS, CSAD, CSDE1, CSE1L, CSF2RB, CSF3, CSGALNACT1,
CSGALNACT2, CSH2, CSHL1, CSK, CSKMT, CSMD1, CSMD3, CSN1S1, CSNK1A1, CSNK1D, CSNK1E, CSNK1G1, CSNK1G2, CSNK1G3, CSNK2A1, CSNK2A2, CSNK2B, CSPP1, CSRNP1, CSRNP2, CSRNP3, CSRP1, CSRP2, CST11, CST3,
CST5, CST9, CSTB, CSTF1, CSTF2, CSTF2T, CSTF3, CSTPP1, CT62, CTBP1, CTBP2, CTBS, CTC1, CTCF, CTCFL, CTDNEP1, CTDP1, CTDSP1, CTDSP2, CTDSPL2, CTF1, CTH, CTHRC1, CTIF, CTLA4,
CTNNA1, CTNNA2, CTNNA3, CTNNAL1, CTNNB1, CTNNBIP1, CTNNBL1, CTNND1, CTNND2, CTNS, CTPS1, CTPS2, CTR9, CTRB1, CTSA, CTSB, CTSC, CTSD, CTSE, CTSH, CTSO, CTSS, CTSZ, CTTN, CTTNBP2,
CTTNBP2NL, CTU1, CTU2, CTXN2, CTXND1, CUEDC1, CUEDC2, CUL1, CUL2, CUL3, CUL4A, CUL4B, CUL5, CUL7, CUL9, CUTA, CUTC, CUX1, CWC15, CWC22, CWC25, CWC27, CWF19L1, CWF19L2, CXADR,
CXCL12, CXCL13, CXCL16, CXCL2, CXCL8, CXCR3, CXCR4, CXCR5, CXorf38, CXorf58, CXXC1, CXXC4, CXXC5, CYB561, CYB561A3, CYB561D1, CYB561D2, CYB5A, CYB5B, CYB5D1, CYB5D2, CYB5R1, CYB5R3, CYB5R4, CYB5R5,
CYBA, CYBC1, CYC1, CYCS, CYFIP2, CYGB, CYLD, CYP11A1, CYP19A1, CYP1A1, CYP1B1, CYP20A1, CYP24A1, CYP26A1, CYP27A1, CYP27B1, CYP2E1, CYP2R1, CYP2S1, CYP2U1, CYP2W1, CYP39A1, CYP3A43, CYP46A1, CYP4A11,
CYP4B1, CYP4F12, CYP4F3, CYP4F8, CYP4V2, CYP51A1, CYP7A1, CYP7B1, CYP8B1, CYREN, CYRIA, CYRIB, CYS1, CYSLTR1, CYSRT1, CYSTM1, CYTH1, CYTH2, CYTH3, CYTH4, CYTIP, CZIB, D2HGDH, DAAM1, DAB1,
DAB2, DAB2IP, DACT3, DAD1, DAG1, DAGLA, DAGLB, DALRD3, DAND5, DAO, DAP, DAP3, DAPK2, DAPK3, DAPP1, DARS1, DARS2, DAXX, DAZAP1, DAZAP2, DBF4, DBF4B, DBI, DBN1, DBNDD1,
DBNDD2, DBNL, DBP, DBR1, DBT, DCAF1, DCAF10, DCAF11, DCAF12, DCAF13, DCAF15, DCAF16, DCAF17, DCAF4, DCAF4L2, DCAF5, DCAF6, DCAF7, DCAF8, DCAKD, DCBLD1, DCBLD2, DCDC2, DCDC2B, DCDC2C,
DCK, DCLRE1A, DCLRE1B, DCLRE1C, DCN, DCP1A, DCP1B, DCP2, DCPH1, DCPS, DCTD, DCTN1, DCTN2, DCTN3, DCTN4, DCTN5, DCTN6, DCTPP1, DCUN1D1, DCUN1D2, DCUN1D3, DCUN1D4, DCUN1D5, DCXR, DDA1,
DDAH2, DDB1, DDB2, DDC, DDHD1, DDHD2, DDI2, DDIAS, DDIT3, DDIT4, DDN, DDO, DDOST, DDR1, DDRGK1, DDX1, DDX10, DDX11, DDX17, DDX18, DDX19A, DDX19B, DDX21, DDX23, DDX24,
DDX25, DDX27, DDX28, DDX31, DDX39A, DDX39B, DDX3X, DDX3Y, DDX4, DDX41, DDX42, DDX46, DDX47, DDX49, DDX5, DDX50, DDX51, DDX52, DDX54, DDX55, DDX56, DDX59, DDX6, DDX60, DDX60L,
DEAF1, DECR1, DECR2, DEDD, DEDD2, DEF6, DEF8, DEFB1, DEGS1, DEGS2, DEK, DELE1, DEMA1, DENND10, DENND11, DENND1A, DENND1B, DENND1C, DENND2A, DENND2B, DENND2C, DENND2D, DENND3, DENND4A, DENND4B,
DENND4C, DENND5A, DENND5B, DENND6A, DENND6B, DENR, DEPDC1, DEPDC1B, DEPDC4, DEPDC5, DEPDC7, DEPP1, DEPTOR, DERA, DERL1, DERL2, DERL3, DERPC, DESI1, DESI2, DET1, DEXI, DFFA, DFFB, DGAT1,
DGAT2, DGAT2L6, DGCR2, DGCR6L, DGCR8, DGKA, DGKD, DGKE, DGKG, DGKH, DGKQ, DGKZ, DGLUCY, DGUOK, DHCR24, DHCR7, DHDDS, DHDH, DHFR, DHFR2, DHODH, DHPS, DHRS1, DHRS11, DHRS12,
DHRS13, DHRS3, DHRS4, DHRS4L2, DHRS7, DHRS7B, DHRS9, DHRSX, DHTKD1, DHX15, DHX16, DHX29, DHX30, DHX32, DHX33, DHX34, DHX35, DHX36, DHX37, DHX38, DHX40, DHX57, DHX58, DHX8, DHX9,
DIABLO, DIAPH1, DIAPH2, DIAPH3, DICER1, DIDO1, DIMT1, DIO1, DIP2A, DIP2B, DIP2C, DIPK1A, DIPK1B, DIPK2A, DIS3, DIS3L, DIS3L2, DISC1, DISP2, DISP3, DIXDC1, DKC1, DKFZp434P228, DKK1, DKK3,
DLAT, DLC1, DLD, DLEC1, DLEU1, DLG1, DLG2, DLG3, DLG4, DLG5, DLGAP3, DLGAP4, DLGAP5, DLL1, DLL3, DLL4, DLST, DLX1, DLX2, DLX3, DLX4, DLX6, DMAC2, DMAC2L, DMAP1,
DMC1, DMD, DMGDH, DMKN, DMPK, DMRT1, DMRT2, DMRT3, DMRTA2, DMTF1, DMTN, DMWD, DMXL1, DMXL2, DNA2, DNAAF1, DNAAF10, DNAAF11, DNAAF19, DNAAF2, DNAAF3, DNAAF5, DNAAF6, DNAAF8, DNAAF9,
DNAH1, DNAH10, DNAH11, DNAH12, DNAH14, DNAH2, DNAH3, DNAH6, DNAH7, DNAI1, DNAI3, DNAI4, DNAI7, DNAJA1, DNAJA2, DNAJA3, DNAJB1, DNAJB11, DNAJB12, DNAJB13, DNAJB14, DNAJB2, DNAJB4, DNAJB5, DNAJB6,
DNAJB8, DNAJB9, DNAJC1, DNAJC10, DNAJC11, DNAJC12, DNAJC13, DNAJC14, DNAJC15, DNAJC16, DNAJC17, DNAJC18, DNAJC19, DNAJC2, DNAJC21, DNAJC22, DNAJC24, DNAJC25, DNAJC25-GNG10, DNAJC27, DNAJC28, DNAJC3, DNAJC30, DNAJC4, DNAJC5,
DNAJC5B, DNAJC6, DNAJC7, DNAJC8, DNAL1, DNASE1, DNASE1L1, DNASE1L2, DNASE1L3, DNASE2, DNER, DNLZ, DNM1, DNM1L, DNM2, DNM3, DNMBP, DNMT1, DNMT3A, DNMT3B, DNPEP, DNPH1, DNTT, DNTTIP1, DNTTIP2,
DOC2A, DOCK10, DOCK11, DOCK2, DOCK3, DOCK4, DOCK5, DOCK6, DOCK7, DOCK8, DOCK8-AS1, DOCK9, DOHH, DOK1, DOK2, DOK3, DOK4, DOLK, DOLPP1, DONSON, DOP1A, DOP1B, DORIP1, DOT1L, DPAGT1,
DPCD, DPEP1, DPEP2, DPF1, DPF2, DPF3, DPH1, DPH2, DPH3, DPH5, DPH6, DPH7, DPM1, DPM2, DPM3, DPP3, DPP4, DPP7, DPP8, DPP9, DPY19L1, DPY19L3, DPY19L4, DPY30, DPYD,
DPYS, DPYSL2, DPYSL3, DPYSL4, DPYSL5, DQX1, DR1, DRAM1, DRAM2, DRAP1, DRAXIN, DRC10, DRC2, DRC3, DRC4, DRC5, DRC7, DRC8, DRC9, DRD1, DRD2, DRG1, DRG2, DROSHA, DSC2,
DSCAML1, DSCC1, DSE, DSN1, DSP, DST, DSTN, DSTYK, DTD1, DTD2, DTHD1, DTL, DTNA, DTNB, DTNBP1, DTWD1, DTWD2, DTX1, DTX3, DTX3L, DTX4, DTYMK, DUOX2, DUOXA2, DUS1L,
DUS2, DUS3L, DUS4L, DUSP1, DUSP10, DUSP11, DUSP12, DUSP13B, DUSP14, DUSP16, DUSP18, DUSP19, DUSP2, DUSP22, DUSP23, DUSP26, DUSP28, DUSP3, DUSP4, DUSP5, DUSP6, DUSP7, DUSP9, DUT, DVL1,
DVL2, DVL3, DXO, DYM, DYNC1H1, DYNC1I1, DYNC1I2, DYNC1LI1, DYNC1LI2, DYNC2H1, DYNC2I1, DYNC2I2, DYNC2LI1, DYNLL1, DYNLL2, DYNLRB1, DYNLRB2, DYNLT1, DYNLT2, DYNLT2B, DYNLT3, DYNLT4, DYRK1A, DYRK1B, DYRK2,
DYRK3, DYRK4, DYSF, DZANK1, DZIP3, E2F1, E2F2, E2F3, E2F4, E2F5, E2F6, E2F7, E2F8, E4F1, EAF1, EAF2, EAPP, EARS2, EBAG9, EBF1, EBF2, EBF3, EBF4, EBI3, EBNA1BP2,
EBPL, ECD, ECE1, ECE2, ECH1, ECHDC1, ECHDC2, ECHDC3, ECI1, ECI2, ECM1, ECPAS, ECSIT, ECT2, EDA2R, EDC3, EDC4, EDEM1, EDEM2, EDEM3, EDF1, EDN1, EDN2, EDRF1, EEA1,
EED, EEF1A1, EEF1A2, EEF1AKMT1, EEF1AKMT2, EEF1AKMT3, EEF1AKMT4, EEF1AKMT4-ECE2, EEF1B2, EEF1D, EEF1E1, EEF1E1-BLOC1S5, EEF1G, EEF2, EEF2K, EEF2KMT, EEFSEC, EEIG1, EEIG2, EEPD1, EFCAB11, EFCAB12, EFCAB13, EFCAB14, EFCAB5,
EFCAB6, EFCAB7, EFEMP2, EFHB, EFHC1, EFHD1, EFHD2, EFL1, EFNA1, EFNA2, EFNA3, EFNA4, EFNA5, EFNB1, EFNB2, EFNB3, EFR3A, EFR3B, EFTUD2, EGF, EGFL7, EGFR, EGLN1, EGLN2, EGLN3,
EGR1, EGR2, EGR3, EGR4, EHBP1, EHBP1L1, EHD1, EHD3, EHD4, EHHADH, EHMT1, EHMT2, EI24, EID1, EID2, EID2B, EID3, EIF1, EIF1AD, EIF1AX, EIF1AY, EIF1B, EIF2A, EIF2AK1, EIF2AK2
